Organism: Homo sapiens
Source: Harmonizome dataset GO Biological Process Annotations 2023
Set type: biological process
Association: gene-biological process associations from curated gene annotations
Measurement: association by literature curation

Genes (5):
- HTR1D (5-hydroxytryptamine receptor 1D)
- HTR2B (5-hydroxytryptamine receptor 2B)
- PTGER3 (prostaglandin E receptor 3)
- SULF1 (sulfatase 1)
- SULF2 (sulfatase 2)

Set: gastro-intestinal system smooth muscle contraction
A process in which force is generated within smooth muscle tissue, resulting in a change in muscle geometry. This process occurs in the gastro-intestinal system. Force generation involves a chemo-mechanical energy conversion step that is carried out by the actin/myosin complex activity, which generates force through ATP hydrolysis. The gastro-intestinal system generally refers to the digestive structures stretching from the mouth to anus, but does not include the accessory glandular organs (liver, pancreas and biliary tract). (Gene Ontology, GO_0014831)
Link: http://amigo.geneontology.org/amigo/term/GO_0014831
